negative regulation of protein polymerization
Homo sapiens, Harmonizome dataset GO Biological Process Annotations 2023

Any process that stops, prevents, or reduces the frequency, rate or extent of the process of creating protein polymers. (Gene Ontology, GO_0032272)

Link: http://amigo.geneontology.org/amigo/term/GO_0032272
Set type: biological process
Association: gene-biological process associations from curated gene annotations
Measurement: association by literature curation

Genes (27):
- TWF2 (twinfilin actin binding protein 2)
- SSH2 (slingshot protein phosphatase 2)
- KANK4 (KN motif and ankyrin repeat domains 4)
- SSH3 (slingshot protein phosphatase 3)
- SLIT2 (slit guidance ligand 2)
- SSH1 (slingshot protein phosphatase 1)
- CLIP3 (CAP-Gly domain containing linker protein 3)
- MYADM (myeloid associated differentiation marker)
- PRKCD (protein kinase C delta)
- TUBB4A (tubulin beta 4A class IVa)
- DYRK1A (dual specificity tyrosine phosphorylation regulated kinase 1A)
- MAP2 (microtubule associated protein 2)
- TBCD (tubulin folding cofactor D)
- PFN1 (profilin 1)
- PFN2 (profilin 2)
- ARFGEF1 (ARF guanine nucleotide exchange factor 1)
- CDH5 (cadherin 5)
- KANK1 (KN motif and ankyrin repeat domains 1)
- STMN2 (stathmin 2)
- EML2 (EMAP like 2)
- MAPRE1 (microtubule associated protein RP/EB family member 1)
- TWF1 (twinfilin actin binding protein 1)
- KANK3 (KN motif and ankyrin repeat domains 3)
- STMN1 (stathmin 1)
- SNCA (synuclein alpha)
- HIP1R (huntingtin interacting protein 1 related)
- CYRIB (CYFIP related Rac1 interactor B)
